Disease: Charcot-Marie-Tooth disease type 4
Species: Homo sapiens
Database: GenCC gene-disease validity submissions
Identifier: MONDO:0018995

Genes (1):
- PRX (periaxin): definitive (autosomal recessive, ClinGen) PMID:8575326 PMID:10839370; strong (autosomal recessive, PanelApp Australia) PMID:10839370 PMID:11133365
